Organism: Danio rerio
Source: Gene Ontology annotations
Aspect: molecular function
Evidence codes: IBA biological aspect of ancestor

Genes annotated directly (1):
- hs2st1b: enables, IBA

GO term: heparan sulfate 2-sulfotransferase activity
Catalysis of the reaction: 3'-phosphoadenosine 5'-phosphosulfate + heparan sulfate = adenosine 3',5'-bisphosphate + heparan sulfate 2-O-sulfate; results in 2-O-sulfation of iduronic acid residues in heparan sulfate.
Identifier: GO:0004394
Synonyms: heparan sulfate 2-O-sulfotransferase activity; heparan-sulfate 2-O-sulphotransferase activity
Parent terms: is a heparan sulfate sulfotransferase activity
